bone trabecula morphogenesis
Homo sapiens, miEAA, miRPathDB GO Biological process mature

microRNAs (5):
hsa-miR-29b-3p hsa-miR-6740-5p hsa-miR-300 hsa-miR-27a-5p hsa-miR-214-3p
